Organism: Homo sapiens
Source: Rat Genome Database disease ontology annotations
Evidence codes: IAGP association of genotype and phenotype

Genes annotated directly (1):
- PIGA (phosphatidylinositol glycan anchor biosynthesis class A): IAGP from ClinVar; IAGP from OMIM; IAGP from ClinVar PMID:24706016

Disease: NEURODEVELOPMENTAL DISORDER WITH EPILEPSY AND HEMOCHROMATOSIS
This disease is an X-liked recessive disorder characterized by global developmental delay, early-onset seizures, and progressive systemic iron deposition particularly affecting the liver and resulting in juvenile-onset hemochromatosis.
Identifier: DOID:9008096
Synonyms: FCCS; FERRO-CEREBRO-CUTANEOUS SYNDROME; NEDEPH
Parent terms: is a epilepsy; is a hemochromatosis; is a Neurodevelopmental Disorders
